Organism: Mus musculus
Source: miEAA, miRBase Seed family mature

microRNAs (1):
- mmu-miR-383-3p

microRNA set: CACAGCA
